Gene set: MRPS5
Species: Homo sapiens
Database: Harmonizome dataset Pathway Commons Protein-Protein Interactions
Description: mitochondrial ribosomal protein S5. Mammalian mitochondrial ribosomal proteins are encoded by nuclear genes and help in protein synthesis within the mitochondrion. Mitochondrial ribosomes (mitoribosomes) consist of a small 28S subunit and a large 39S subunit. They have an estimated 75% protein to rRNA composition compared to prokaryotic ribosomes, where this ratio is reversed. Another difference between mammalian mitoribosomes and prokaryotic ribosomes is that the latter contain a 5S rRNA. Among different species, the proteins comprising the mitoribosome differ greatly in sequence, and sometimes in biochemical properties, which prevents easy recognition by sequence homology. This gene encodes a 28S subunit protein that belongs to the ribosomal protein S5P family. Pseudogenes corresponding to this gene are found on chromosomes 4q, 5q, and 18q. [provided by RefSeq, Jul 2008] (NCBI Entrez Gene Database, 64969)
Link: http://www.ncbi.nlm.nih.gov/gene/64969
Set type: interacting protein
Association: protein-protein associations from low-throughput or high-throughput protein-protein interaction data
Measurement: association by data aggregation

Genes (500):
NUP205, CAND1, MRPL9, MRPL3, AGO1, RPS25, PUS1, PCCB, PABPC3, RPL24, RPL32, NSUN4, SUCLG1, LONP1, MRPL37, TFAM, SF3B3, RPL19, RPF2, MRPL16, SUCLA2, FIP1L1, PRDX5, RPS7, GRSF1,
RPL28, ZMPSTE24, LAD1, HSPD1, RPS11, DDX50, KATNAL2, SMC1A, CHM, MRPS28, MED16, CDC5L, AP2A1, MRPL46, GALNT2, MRPL58, RPL3L, PABPC5, SUCLG2, ALDH2, MRPS14, SPRR1B, SSR1, RPS23, PRMT5,
NDUFAF3, HNRNPF, RPS24, ACOT9, MRPS17, GOLGA4, VARS2, CHCHD2, MRPL21, HK1, NGRN, SDHB, MOGS, GOLGA3, YME1L1, PMPCA, AASS, MIDEAS, SRP14, MRRF, ATP5MG, ACTN3, HNRNPC, PRPH, TFB1M,
RPS26, NIPSNAP1, CTNNB1, SLC25A11, OXA1L, SHMT2, HNRNPU, MED23, GTF3C4, RPS18, RPL7, RMDN3, MBL2, TAF15, ILF3, MRPL39, MRPL11, ATP5PB, SUPV3L1, TRAP1, NDUFS1, NCOA3, SF3B1, PRPF31, MED1,
RPS2, DDX39A, SSBP1, TWNK, TEFM, EEF1A1, HDHD5, MED13, RPS16, GNB3, CLASP2, CTTN, RPL13, HARS2, GSPT1, MRPL12, SYNCRIP, MRPL13, ANAPC5, WDR18, RPLP0, RBMXL2, MTPAP, MRPL10, NONO,
LRPPRC, IGF2BP1, FLAD1, ALDH1L2, RRP12, GFAP, PTCD1, MRPS27, NRIP1, COX4I1, VDAC1, DHX30, MRPS23, RIBC2, TP53, GLDC, SUMO2, UQCRFS1, MRPL14, RPS3A, TOGARAM1, ECI1, LRRC59, ERAL1, MED4,
EPB41L5, APLF, NDUFS8, COPB2, MRPS16, MRPL18, SART3, MRPS21, RBFA, RPL27A, ARPC2, SARS2, CLCF1, PNPT1, ATP5F1A, RRBP1, MRPL38, MRPL54, SLC25A10, ZNF326, GRPEL1, SMN2, MOV10, RBM43, ACAD9,
RPL23A, SLC25A5, MRPS31, LYAR, RBM10, NBPF8, EIF4A3, PABPC1, ATP5F1C, RALY, LRRC1, ME2, POLRMT, MRPS22, MRPL41, MRPS25, VIM, RPS4Y1, PDK3, RBM47, MED14, DDX5, MMUT, SRSF5, MED17,
MRPL47, GTPBP4, ATP5F1B, DLGAP4, MRPL24, SYNGAP1, RPL26, HSPA8, MRPL28, KRI1, MRPL22, COPG2, ISCA1, MRPL19, UQCRC2, DDX17, RPL36AL, DDX3X, SIN3A, ETFA, RALYL, FLOT1, MTIF2, SLC25A13, NCBP1,
MRPL4, FASTKD1, MRPS24, TFB2M, PRORP, DAP3, HNRNPA0, SERBP1, EDC4, MRPS6, STOML2, PHF5A, SF3B2, CORO1C, MRPL51, PSMD1, MYLK2, SRSF2, CHCHD1, MRPS35, MRPL44, MRPL20, C1QBP, METTL17, RPUSD4,
PUSL1, RPL38, AKAP9, MALSU1, DNAJA3, RARS2, DDX28, MRPL27, NDUFA9, FASTKD2, HNRNPH2, TCOF1, CDC16, SLC25A6, MRPS7, TOP1, SDHA, POLDIP2, DDX41, AFG3L2, GNL3, AGK, CNN1, GADD45GIP1, RPS3,
RBM25, MRPL32, MTA2, GSN, SLC25A18, THNSL1, SLC7A6, RPL13AP3, CCAR1, PTCD3, YBX1, AARS2, KRR1, MRPS2, MED24, LAS1L, RPS15A, ATAD3B, RTCB, ALDH18A1, SIPA1L2, MRPS15, PABPC1L, TRMT10C, FAM120A,
TRIM24, CWC27, UQCRC1, MTRES1, IGF2BP2, PBRM1, TARS2, KARS1, ASB2, HSD17B10, CUL3, ATAD3A, CPSF6, PELP1, DHX9, MRPS30, FLNC, PYCR2, CLPX, RPL36, WDR77, RPUSD3, MYO1C, FBL, MYL6,
DNTTIP1, HSPA1B, PARS2, RPS5, HR, HNRNPL, RCC1L, PRRC2C, RPS29, PES1, RPL18A, RPL17, MED27, CGN, RPS8, GTF3C5, MRPL53, ESR1, EEF1A2, GTF3C1, AP2M1, PGAM5, FLG, DLD, NDUFS2,
RPS13, TIMM21, SLC25A3, MRPL55, CHCHD2P9, GLUD1, PIK3R4, ACTR3, HCFC2, DBT, PMPCB, SLC25A12, BRD8, PROSER2, LETM1, CWC15, MRPL15, GEMIN4, PHB2, MRM3, RPS27L, ANKFY1, GNL2, CPT1A, RPL10,
PKP3, FBXL13, PRDX3, HADHA, TRUB2, MYBBP1A, SCN1A, KHDRBS1, SFXN1, ACTB, ACADVL, MRPL17, FARS2, MRPL23, SLC25A4, MRPS10, RPS4X, MRPL50, LARP1, HADHB, DHX36, NDUFA13, HNRNPDL, SLC25A1, ALDH1B1,
THOC6, PRKDC, RPS6, SF3A1, SERPINH1, OAT, SRSF10, ATP5PD, HP1BP3, NAT10, RPL11, SMARCA5, TMLHE, TMEM43, TEX10, ACAD11, RPL35, ATG2A, VDAC3, MCU, H1-2, MYO3B, PREPL, RPL7A, MRPS9,
MRPS26, HEATR4, ACTN1, PHB1, RACK1, TUFM, RPL13A, RBM14, MRPL48, RPL21, MRPL40, GTPBP10, NME4, GIGYF1, ABCB7, SND1, DHX15, RPL6, MMAB, MRPS18B, MTG1, PRKRA, HNRNPR, HTATSF1, MED12,
SMTN, MRPL45, EEF2, NDUFV1, MRPL1, MRPL49, DDX56, MRPL43, MCAT, UBC, NOP56, RPL23, TSFM, HCFC1, FTSJ3, BICD1, MRPL2, FLNB, COQ8A, CCDC106, YARS2, NDUFS3, IMMT, MRM1, RPL14,
MRPS11, SMARCC2, MCCC2, APC2, NOA1, HSPA6, RPL4, ESR2, ILF2, AIFM1, RPL29, FMR1, RPL35A, ECH1, WDR62, ERLIN2, SLIRP, RPS9, HNRNPCL1, MRPS18A, RPL31, MRPS34, HSPA9, PRDX4, CPT2
